Gene set: malt1
Organism: Homo sapiens
Source: Harmonizome dataset GeneRIF Biological Term Annotations
Set type: biological term
Association: gene-biological term associations from literature-supported statements describing functions of genes
Measurement: association by literature curation
MALT1 paracaspase. This gene has been found to be recurrently rearranged in chromosomal translocation with two other genes - baculoviral IAP repeat-containing protein 3 (also known as apoptosis inhibitor 2) and immunoglobulin heavy chain locus - in mucosa-associated lymphoid tissue lymphomas. The protein encoded by this gene may play a role in NF-kappaB activation. Two alternatively spliced transcript variants encoding different isoforms have been described for this gene. [provided by RefSeq, Jul 2008] (NCBI Entrez Gene Database, 10892)

Genes (18):
- BCL10 (BCL10 immune signaling adaptor)
- BCL2 (BCL2 apoptosis regulator)
- BCL6 (BCL6 transcription repressor)
- BIRC3 (baculoviral IAP repeat containing 3)
- CARD10 (caspase recruitment domain family member 10)
- CARD11 (caspase recruitment domain family member 11)
- CASP8 (caspase 8)
- CXCL8 (C-X-C motif chemokine ligand 8)
- HECTD3 (HECT domain E3 ubiquitin protein ligase 3)
- MALT1 (MALT1 paracaspase)
- MAP3K7 (mitogen-activated protein kinase kinase kinase 7)
- MIR2909 (microRNA 2909)
- NFKB1 (nuclear factor kappa B subunit 1)
- PIK3CG (phosphatidylinositol-4,5-bisphosphate 3-kinase catalytic subunit gamma)
- RELB (RELB proto-oncogene, NF-kB subunit)
- TNFAIP3 (TNF alpha induced protein 3)
- TRAF6 (TNF receptor associated factor 6)
- VEGFA (vascular endothelial growth factor A)
